Organism: Homo sapiens
Source: DisGeNET, all sources
Class: Finding

Score 0.1 to 0.3 (27):
- CACNA1S (calcium voltage-gated channel subunit alpha1 S)
- COX6B1 (cytochrome c oxidase subunit 6B1)
- COX8A (cytochrome c oxidase subunit 8A)
- COX10 (cytochrome c oxidase assembly factor heme A:farnesyltransferase COX10)
- GABRA3 (gamma-aminobutyric acid type A receptor subunit alpha3)
- MT-TN (mitochondrially encoded tRNA asparagine)
- MT-TS1 (mitochondrially encoded tRNA serine 1 (UCN))
- SCN4A (sodium voltage-gated channel alpha subunit 4)
- SCO1 (synthesis of cytochrome C oxidase 1)
- SDHA (succinate dehydrogenase complex flavoprotein subunit A)
- SDHD (succinate dehydrogenase complex subunit D)
- KCNE3 (potassium voltage-gated channel subfamily E regulatory subunit 3)
- AFG3L2 (AFG3 like matrix AAA peptidase subunit 2)
- FASTKD2 (FASTK mitochondrial RNA regulator 2)
- ISCU (iron-sulfur cluster assembly enzyme)
- ABHD5 (abhydrolase domain containing 5, lysophosphatidic acid acyltransferase)
- TACO1 (translational activator of cytochrome c oxidase I)
- MSTO1 (misato mitochondrial distribution and morphology regulator 1)
- COQ8A (coenzyme Q8A)
- PNPLA2 (patatin like domain 2, triacylglycerol lipase)
- COA8 (cytochrome c oxidase assembly factor 8)
- COX14 (cytochrome c oxidase assembly factor COX14)
- COX20 (cytochrome c oxidase assembly factor COX20)
- CHCHD10 (coiled-coil-helix-coiled-coil-helix domain containing 10)
- SDHAF1 (succinate dehydrogenase complex assembly factor 1)
- PET100 (PET100 cytochrome c oxidase chaperone)
- KCNJ18 (potassium inwardly rectifying channel subfamily J member 18)

Disease: Increased intramyocellular lipid droplets
UMLS: C4020730
